microRNA set: PATL1
Species: Homo sapiens
Database: miEAA, NPInter mature

microRNAs (48):
hsa-miR-106a-3p, hsa-miR-1252-5p, hsa-miR-1255a, hsa-miR-1255b-5p, hsa-miR-1265, hsa-miR-1279, hsa-miR-128-3p, hsa-miR-1297, hsa-miR-130a-3p, hsa-miR-130b-3p, hsa-miR-135a-3p, hsa-miR-138-1-3p, hsa-miR-142-3p, hsa-miR-147a, hsa-miR-187-3p, hsa-miR-208a-3p, hsa-miR-208b-3p, hsa-miR-222-3p, hsa-miR-224-3p, hsa-miR-26a-2-3p, hsa-miR-26b-3p, hsa-miR-27a-3p, hsa-miR-27b-3p, hsa-miR-3129-5p, hsa-miR-3151-5p,
hsa-miR-3167, hsa-miR-3173-3p, hsa-miR-323b-3p, hsa-miR-340-3p, hsa-miR-4260, hsa-miR-4269, hsa-miR-4311, hsa-miR-484, hsa-miR-486-3p, hsa-miR-499a-3p, hsa-miR-500a-3p, hsa-miR-501-3p, hsa-miR-509-3p, hsa-miR-522-3p, hsa-miR-5590-3p, hsa-miR-577, hsa-miR-6835-3p, hsa-miR-7-2-3p, hsa-miR-760, hsa-miR-876-3p, hsa-miR-877-3p, hsa-miR-921, hsa-miR-934
